Organism: Macaca mulatta
Source: Gene Ontology annotations
Aspect: biological process
Evidence codes: IEA electronic annotation

Genes annotated directly (1):
- RYR2 (ryanodine receptor 2): involved in, IEA

Further genes annotated to more specific terms (2):
- TRPM4 (transient receptor potential cation channel subfamily M member 4)
- SCN5A (sodium voltage-gated channel alpha subunit 5)

GO term: Purkinje myocyte to ventricular cardiac muscle cell signaling
Any process that mediates the transfer of information from a Purkinje myocyte to a ventricular cardiac muscle cell.
Identifier: GO:0086029
Synonyms: Purkinje myocyte to ventricular cardiac muscle cell signalling
Parent terms: is a cell-cell signaling; is a Purkinje myocyte to ventricular cardiac muscle cell communication
Child terms with annotated genes: Purkinje myocyte action potential (2)
